Rac GTPase binding (GO:0048365)
Caenorhabditis elegans, WormEnrichr library GO Molecular Function GeneRIF Predicted zscore

Set type: genes predicted for the term from their co-expression with genes already linked to it

Genes (200):
hrpr-1 mtm-3 syg-1 atg-2 grdn-1 sup-37 ajm-1 ptp-1 pbrm-1 lron-11 ceh-20 sma-9 dpy-27 pqn-65 R04E5.8 lin-59 syg-2 nurf-1 igcm-1 C52B9.8 vab-1 egl-46 pac-1 mrck-1 scd-1
lat-1 pqn-41 nab-1 hbl-1 pqn-87 lin-17 lrp-2 Y64G10A.7 bet-2 ebax-1 K10C3.4 ssl-1 mig-10 ephx-1 cdh-3 dgn-1 pat-3 mtm-5 ten-1 sma-1 dpy-22 let-526 F20C5.6 mig-38 cbp-1
mbk-2 cnt-2 dex-1 rga-2 sec-16A.2 F47G4.4 daf-1 afd-1 gei-8 F10G8.8 pop-1 sax-3 F07C6.4 myrf-2 fmi-1 tag-278 K09F5.6 vps-50 crb-1 ZK287.1 din-1 chts-1 ddr-2 unc-84 Y39G10AR.11
syd-2 lam-1 hmr-1 lgl-1 lrch-1 miz-1 src-1 ain-2 mig-15 T26C12.3 dpy-21 pis-1 ptp-3 plx-1 sdn-1 apa-2 ldb-1 sax-7 cdh-1 ced-11 tln-1 lam-2 hlb-1 pqn-80 unc-34
nsy-1 rig-1 dys-1 nlr-1 sor-1 ncx-3 dep-1 alg-1 wdfy-3 chd-3 ceh-58 vab-3 tam-1 gei-4 C06B8.7 magi-1 atf-2 F46H5.4 ptrn-1 C16H3.3 sam-10 unc-5 spat-3 cdc-25.2 sup-26
pqn-15 osg-1 ifa-3 tres-1 efn-4 F53B3.5 F26F12.3 plx-2 mab-20 unc-73 epg-7 clec-78 F39C12.1 F52G3.1 pha-4 egl-27 arrd-4 set-19 pkn-1 bed-2 jmjd-3.1 zoo-1 coh-1 unc-33 F14B4.1
rho-1 toca-1 R09E10.5 spc-1 rpm-1 chd-7 csk-1 atf-6 mel-11 cam-1 ncam-1 gex-2 rga-9 kal-1 gck-4 W03G11.4 lrk-1 cdh-4 cls-3 let-711 ttyh-1 zfp-1 shn-1 gogo-1 unc-70
let-418 hmp-1 rig-4 lam-3 unc-44 igcm-3 wnk-1 jac-1 cdh-9 baz-2 T09B4.5 elks-1 dip-2 unc-40 set-16 zag-1 madd-2 dlg-1 ddr-1 daf-19 fln-2 tol-1 Y75B8A.6 inx-3 ztf-6
